Compound: Estramustine phosphate sodium
Species: Homo sapiens
Database: DSigDB
Evidence: approved drug, PubChem bioassay activity

Targets (4):
- TP53 (tumor protein p53): Potency 29.8493 uM; Ratio Potency (uM) 29.8493 uM
- AR (androgen receptor): Potency 10.5909 uM; Potency 18.9959 uM; Ratio Potency (uM) 21.3138 uM
- ESR2 (estrogen receptor 2)
- ESR1 (estrogen receptor 1): Potency 0.0168 uM; Potency 0.0169 uM; Ratio Potency (uM) 0.0248257 uM
